Lin54
Mus musculus, miEAA, miRTarBase mature

microRNAs (6):
- mmu-miR-410-3p
- mmu-miR-344d-3p
- mmu-miR-344e-3p
- mmu-miR-466f-3p
- mmu-miR-466q
- mmu-miR-466l-3p
